Organism: Homo sapiens
Source: Enrichr library Rummagene signatures
Set type: gene sets mined from supplementary tables of open-access papers
Resource: https://rummagene.com/

Labelled down (21):
- UNKL (unk like zinc finger)
- AP1S1 (adaptor related protein complex 1 subunit sigma 1)
- COLEC12 (collectin subfamily member 12)
- PFKFB3 (6-phosphofructo-2-kinase/fructose-2,6-biphosphatase 3)
- TXNIP (thioredoxin interacting protein)
- SETD1B (SET domain containing 1B, histone lysine methyltransferase)
- TSHZ1 (teashirt zinc finger homeobox 1)
- NEDD9 (neural precursor cell expressed, developmentally down-regulated 9)
- CTSC (cathepsin C)
- RBM43 (RNA binding motif protein 43)
- ATP1B4 (ATPase Na+/K+ transporting family member beta 4)
- N4BP2L1 (NEDD4 binding protein 2 like 1)
- ZXDB (zinc finger X-linked duplicated B)
- RAB2B (RAB2B, member RAS oncogene family)
- GLRB (glycine receptor beta)
- SLC38A4 (solute carrier family 38 member 4)
- BAG4 (BAG cochaperone 4)
- ZXDA (zinc finger X-linked duplicated A)
- ABCA1 (ATP binding cassette subfamily A member 1)
- HES1 (hes family bHLH transcription factor 1)
- IFI44L (interferon induced protein 44 like)

Gene set: PMC6503873-aging-11-101904-s002.xlsx-Y Vs O ECC-Unique Young Down-Regulated
Study: PMC6503873
